# cholesterol homeostasis

Organism: Homo sapiens
Source: miEAA, miRPathDB GO Biological process mature

microRNAs (10):
hsa-miR-449a, hsa-miR-8053, hsa-miR-199a-5p, hsa-miR-130a-3p, hsa-miR-300, hsa-miR-381-3p, hsa-miR-27a-3p, hsa-miR-365a-3p, hsa-miR-138-5p, hsa-miR-34c-5p
